microRNA set: A1BG
Species: Homo sapiens
Database: miEAA, miRTarBase mature

microRNAs (20):
- hsa-miR-1262
- hsa-miR-1288-3p
- hsa-miR-141-3p
- hsa-miR-200a-3p
- hsa-miR-4645-3p
- hsa-miR-4701-3p
- hsa-miR-4772-3p
- hsa-miR-4793-3p
- hsa-miR-508-5p
- hsa-miR-542-3p
- hsa-miR-5582-5p
- hsa-miR-6512-3p
- hsa-miR-661
- hsa-miR-6720-5p
- hsa-miR-6736-5p
- hsa-miR-6742-3p
- hsa-miR-6776-5p
- hsa-miR-6849-3p
- hsa-miR-766-3p
- hsa-miR-7703
